microRNA set: cellular nitrogen compound metabolic process
Species: Homo sapiens
Database: miEAA, miRPathDB GO Biological process mature

microRNAs (242):
hsa-let-7a-3p, hsa-let-7a-5p, hsa-let-7b-3p, hsa-let-7b-5p, hsa-let-7c-3p, hsa-let-7c-5p, hsa-let-7e-5p, hsa-let-7f-1-3p, hsa-let-7f-2-3p, hsa-miR-1-5p, hsa-miR-100-5p, hsa-miR-101-3p, hsa-miR-106a-5p, hsa-miR-106b-3p, hsa-miR-106b-5p, hsa-miR-107, hsa-miR-10a-5p, hsa-miR-10b-5p, hsa-miR-1179, hsa-miR-1180-3p, hsa-miR-1185-1-3p, hsa-miR-1185-2-3p, hsa-miR-1229-3p, hsa-miR-1246, hsa-miR-1255a,
hsa-miR-1255b-5p, hsa-miR-1257, hsa-miR-125a-5p, hsa-miR-125b-5p, hsa-miR-1260b, hsa-miR-1277-5p, hsa-miR-128-1-5p, hsa-miR-128-3p, hsa-miR-1296-5p, hsa-miR-130a-3p, hsa-miR-130b-3p, hsa-miR-133b, hsa-miR-135a-5p, hsa-miR-138-5p, hsa-miR-139-5p, hsa-miR-140-5p, hsa-miR-141-3p, hsa-miR-143-3p, hsa-miR-144-3p, hsa-miR-144-5p, hsa-miR-145-5p, hsa-miR-146a-5p, hsa-miR-148a-3p, hsa-miR-149-5p, hsa-miR-155-5p,
hsa-miR-15a-5p, hsa-miR-15b-5p, hsa-miR-16-5p, hsa-miR-17-3p, hsa-miR-17-5p, hsa-miR-181a-5p, hsa-miR-181b-5p, hsa-miR-181c-5p, hsa-miR-181d-5p, hsa-miR-182-5p, hsa-miR-183-5p, hsa-miR-184, hsa-miR-185-5p, hsa-miR-186-5p, hsa-miR-18a-3p, hsa-miR-18a-5p, hsa-miR-193b-3p, hsa-miR-194-5p, hsa-miR-195-5p, hsa-miR-196b-5p, hsa-miR-197-3p, hsa-miR-198, hsa-miR-199a-3p, hsa-miR-199a-5p, hsa-miR-199b-5p,
hsa-miR-19a-3p, hsa-miR-19b-3p, hsa-miR-200a-3p, hsa-miR-200a-5p, hsa-miR-200b-3p, hsa-miR-200b-5p, hsa-miR-200c-3p, hsa-miR-200c-5p, hsa-miR-202-3p, hsa-miR-203a-3p, hsa-miR-205-5p, hsa-miR-20a-5p, hsa-miR-20b-5p, hsa-miR-21-5p, hsa-miR-2110, hsa-miR-212-3p, hsa-miR-214-3p, hsa-miR-215-5p, hsa-miR-218-5p, hsa-miR-22-3p, hsa-miR-221-3p, hsa-miR-222-3p, hsa-miR-223-3p, hsa-miR-23a-3p, hsa-miR-23b-3p,
hsa-miR-24-3p, hsa-miR-25-3p, hsa-miR-26a-5p, hsa-miR-26b-5p, hsa-miR-27a-3p, hsa-miR-27b-3p, hsa-miR-296-3p, hsa-miR-29a-3p, hsa-miR-29b-3p, hsa-miR-29c-3p, hsa-miR-300, hsa-miR-301a-3p, hsa-miR-301b-3p, hsa-miR-302a-5p, hsa-miR-30a-5p, hsa-miR-30b-5p, hsa-miR-30c-5p, hsa-miR-31-3p, hsa-miR-31-5p, hsa-miR-3150a-3p, hsa-miR-3175, hsa-miR-3191-5p, hsa-miR-32-5p, hsa-miR-320b, hsa-miR-320c,
hsa-miR-324-3p, hsa-miR-324-5p, hsa-miR-328-5p, hsa-miR-329-5p, hsa-miR-331-3p, hsa-miR-339-3p, hsa-miR-33a-5p, hsa-miR-342-3p, hsa-miR-342-5p, hsa-miR-34a-3p, hsa-miR-34a-5p, hsa-miR-3609, hsa-miR-361-5p, hsa-miR-363-3p, hsa-miR-367-3p, hsa-miR-3680-3p, hsa-miR-378a-3p, hsa-miR-381-3p, hsa-miR-3925-3p, hsa-miR-3973, hsa-miR-410-3p, hsa-miR-421, hsa-miR-422a, hsa-miR-423-3p, hsa-miR-423-5p,
hsa-miR-424-5p, hsa-miR-425-3p, hsa-miR-425-5p, hsa-miR-4262, hsa-miR-4278, hsa-miR-4302, hsa-miR-4305, hsa-miR-4318, hsa-miR-4325, hsa-miR-4509, hsa-miR-450b-5p, hsa-miR-452-5p, hsa-miR-454-3p, hsa-miR-4664-5p, hsa-miR-4666a-3p, hsa-miR-4671-5p, hsa-miR-4678, hsa-miR-4693-5p, hsa-miR-4712-5p, hsa-miR-4720-3p, hsa-miR-4762-5p, hsa-miR-484, hsa-miR-490-5p, hsa-miR-491-5p, hsa-miR-494-3p,
hsa-miR-495-3p, hsa-miR-497-5p, hsa-miR-503-5p, hsa-miR-505-3p, hsa-miR-505-5p, hsa-miR-507, hsa-miR-518c-3p, hsa-miR-518d-3p, hsa-miR-519c-3p, hsa-miR-520d-5p, hsa-miR-524-5p, hsa-miR-541-5p, hsa-miR-548at-5p, hsa-miR-548az-5p, hsa-miR-548e-5p, hsa-miR-548n, hsa-miR-548t-5p, hsa-miR-557, hsa-miR-5571-5p, hsa-miR-561-3p, hsa-miR-5681b, hsa-miR-5688, hsa-miR-5692a, hsa-miR-582-5p, hsa-miR-605-3p,
hsa-miR-607, hsa-miR-6076, hsa-miR-615-3p, hsa-miR-624-3p, hsa-miR-625-3p, hsa-miR-6512-5p, hsa-miR-652-3p, hsa-miR-664a-3p, hsa-miR-6716-3p, hsa-miR-675-5p, hsa-miR-6763-5p, hsa-miR-6797-3p, hsa-miR-6800-5p, hsa-miR-6809-3p, hsa-miR-6820-5p, hsa-miR-6826-5p, hsa-miR-6835-3p, hsa-miR-6838-5p, hsa-miR-6881-5p, hsa-miR-6885-5p, hsa-miR-6887-5p, hsa-miR-6888-5p, hsa-miR-7159-5p, hsa-miR-744-5p, hsa-miR-766-3p,
hsa-miR-770-5p, hsa-miR-7844-5p, hsa-miR-877-3p, hsa-miR-877-5p, hsa-miR-889-3p, hsa-miR-9-3p, hsa-miR-92a-1-5p, hsa-miR-92a-2-5p, hsa-miR-92a-3p, hsa-miR-92b-3p, hsa-miR-93-5p, hsa-miR-935, hsa-miR-95-5p, hsa-miR-96-5p, hsa-miR-98-3p, hsa-miR-98-5p, hsa-miR-99a-5p
